GO term: G2/MI transition of meiotic cell cycle
Species: Gallus gallus
Database: Gene Ontology annotations
Description: The cell cycle process in which a cell progresses from meiotic G2 phase to M phase of meiosis I.
Identifier: GO:0008315
Synonyms: meiotic cell cycle G2/MI phase transition; meiotic G2/MI phase transition; meiotic G2/MI transition
Parent terms: is a meiotic cell cycle phase transition; is a cell cycle G2/M phase transition; is a meiosis I cell cycle process
Aspect: biological process
Evidence codes: IEA electronic annotation

Genes annotated directly (1):
- NDC80 (NDC80, kinetochore complex component): involved in, IEA
